alveolar rhabdomyosarcoma
Drosophila melanogaster, Alliance of Genome Resources disease annotations

A form of RHABDOMYOSARCOMA occurring mainly in adolescents and young adults, affecting muscles of the extremities, trunk, orbital region, etc. It is extremely malignant, metastasizing widely at an early stage. Few cures have been achieved and the prognosis is poor. 'Alveolar' refers to its microscopic appearance simulating the cells of the respiratory alveolus. (Holland et al., Cancer Medicine, 3d ed, p2188)

Identifier: DOID:4051
Synonyms: alveolar childhood rhabdomyosarcoma; alveolar rhabdomyosarcomas; FOXO1-RELATED CONDITION; pediatric alveolar rhabdomyosarcoma; rhabdomyosarcoma 2; RMS2
Parent terms: is a rhabdomyosarcoma
Evidence codes: IEA electronic annotation

Associated genes (4):
- foxo (forkhead box, sub-group O): implicated via orthology, IEA based on FOXO1 (Hsa)
- gsb (gooseberry): implicated via orthology, IEA based on PAX3 (Hsa), PAX7 (Hsa)
- gsb-n (gooseberry-neuro): implicated via orthology, IEA based on PAX3 (Hsa), PAX7 (Hsa)
- prd (paired): implicated via orthology, IEA based on PAX3 (Hsa), PAX7 (Hsa)
